Set: Childhood Cerebral Astrocytoma
Species: Homo sapiens
Database: Harmonizome dataset DisGeNET Gene-Disease Associations
Link: https://www.disgenet.org/browser/0/1/0/C0338070
Set type: disease
Association: gene-disease associations curated from genetic association studies
Measurement: genetic association by data aggregation from genome-wide association and other genetic association studies

Genes (27):
- DLL3 (delta like canonical Notch ligand 3)
- NDRG1 (N-myc downstream regulated 1)
- NOTCH1 (notch receptor 1)
- KRAS (KRas proto-oncogene, GTPase)
- MET (MET proto-oncogene, receptor tyrosine kinase)
- MMP9 (matrix metallopeptidase 9)
- PTPN11 (protein tyrosine phosphatase non-receptor type 11)
- LATS2 (large tumor suppressor kinase 2)
- ESR2 (estrogen receptor 2)
- HEY2 (hes related family bHLH transcription factor with YRPW motif 2)
- HEY1 (hes related family bHLH transcription factor with YRPW motif 1)
- TIMM8A (translocase of inner mitochondrial membrane 8A)
- HGF (hepatocyte growth factor)
- TP53 (tumor protein p53)
- FGFR1 (fibroblast growth factor receptor 1)
- LATS1 (large tumor suppressor kinase 1)
- HIF1A (hypoxia inducible factor 1 subunit alpha)
- NOTCH2 (notch receptor 2)
- KIAA1549 (KIAA1549)
- NF1 (neurofibromin 1)
- BRAF (B-Raf proto-oncogene, serine/threonine kinase)
- MMP3 (matrix metallopeptidase 3)
- ESR1 (estrogen receptor 1)
- NCOA3 (nuclear receptor coactivator 3)
- ACVR1 (activin A receptor type 1)
- NTRK2 (neurotrophic receptor tyrosine kinase 2)
- AR (androgen receptor)
